ZNF493 (zinc finger protein 493)
Homo sapiens, ChEA3 tissue library, fibroblast

Content: genes co-expressed with the factor in samples of this tissue

Co-expressed genes (300):
FEM1A, CFAP251, TTL, CHMP4BP1, IBA57, SLC4A1, CFL1P3, PHB1P7, XRCC6P4, RP11-159H22.1, KRT18P25, EEF1A1P42, RP11-175P19.2, CBX3P5, RPS27P29, RP11-671E7.1, MPPED2, HNRNPA3P3, RPS4XP6, RP11-84H6.1, CBX3P1, PPIAP26, RP11-613E4.5, HNRNPA3P14, RPSAP9,
CCT5P1, RP11-300D11.3, RPL13P, NPM1P45, RPS4XP22, RP11-153M3.1, AC002069.5, AC002075.4, AC136289.1, RP11-312J18.5, GAPDHP60, VDAC1P8, IL9RP3, THRAP3P1, NIFKP1, RPS4XP2, HNRNPA1P39, KRT18P36, RPL6P12, KRT18P42, BTF3L4P4, VDAC1P5, AC138744.2, RPL23AP2, EIF2S3B,
BANF1P3, RP11-7D5.2, RP11-430L17.1, GABARAPL3, EEF1A1P13, NPM1P29, HNRNPA1L3, NKX2-8, RPS6P25, KRT8P44, ATF6, HSP90AB3P, RP11-516A11.1, HNRNPA3P6, CHCHD3P3, AC002310.17, GRAMD1B, RP11-561N12.2, PNLIPRP1, AC138645.2, PSMC1P10, CTBP2P5, RP11-568G20.2, CNN2P7, CSF2RA,
CTD-2063L20.1, HNRNPA1P28, AHCYP4, CTC-281F24.2, SLX9P1, VDAC1P6, RP11-110J1.2, RPL7P21, SLC35E3, TUBB1, AC083873.4, TTC17, RP11-274B21.12, CCT5P2, TP53AIP1, CAP1P2, ENO1P1, SUB1P2, SLC25A45, RPA2P3, RPL19P20, TPM3P7, HMGB1P11, PAICSP2, CBX3P9,
ZNF98, SEPTIN7P8, NEDD9, HMGB1P12, CTD-2347I17.1, RPL19P21, GM2AP1, ARHGEF10, RP11-99E15.3, RP11-32B5.1, ZNF273, EIF4A1P5, UQCRHL, PKMP1, KIAA2012, UBE2MP1, KRT18P2, RP3-347M6.2, KRT18P33, SUMO2P17, AL049794.1, TTC4P1, RP11-416N13.1, HNRNPA1P32, HNRNPA1P50,
RP11-55K22.2, CTAGE3P, RPL7P48, RP11-760D2.10, TOMM20P1, RP11-534L20.4, RPL21P108, RPF2P1, H2BP2, SKA2P1, RP11-451H23.2, RP5-859M6.1, TMX2-CTNND1, KRT18P16, RP11-144L1.8, NPM1P46, RPL10L, HNRNPA1P57, RP11-297L17.6, NPM1P9, RP11-193H5.2, NIPA2P4, PCNPP5, CASP3P1, H2AC18,
XRCC6P2, HMGB1P13, PSMA6P4, SLC37A2, HNRNPA1P47, CNN2P12, PTGES3P3, FAM220A, C1QL4, ZNF969P, RP11-1100L3.4, RBM34, BIRC8, AC005229.7, SUMO3, RP11-511B7.1, ANKRD1, CLIC4P2, KRT18P38, HSPA8P9, HSPA8P18, AC073465.1, RP11-129H15.4, SCTR, RP3-407E4.4,
EIF4A2P4, PPIAP31, RPL7AP6, RP11-325P15.2, ARHGAP44, AC092106.2, RP11-490H24.5, PRMT1P1, CICP17, RPL32P31, AFG3L1P, ERHP1, PSG9, ZNF723, IGHVII-44-3, EIF4HP1, PA2G4P4, H2BP6, RPS27P27, MARCHF2, KRT18P34, RP11-330H6.5, MBD6, SPTLC1P1, RP11-364B6.2,
ACTBP11, RP11-356M20.2, RP11-889L3.1, RP11-535M15.2, RP11-820K3.2, KRT18P20, ARF1P2, ILF2P2, MESTP3, CEP112, MKRN4P, LDHAP5, RPL36A-HNRNPH2, RPSAP75, HNRNPA1P38, MTHFD2P5, EIF4BP5, AQP6, TPM3P2, DHRS2, DDX27, PKMP5, RPS3AP49, AC010894.4, PLPP2,
DPPA4, RPL5P12, TRIM36, HAUS8, SETP21, HSPA8P5, RPS3AP52, TBXA2R, RP11-335F8.2, TXN2, AP000275.65, CTC-534B23.1, HNRNPA1P18, NPM1P22, HADHAP1, A1BG, DPEP1, PGAM1P10, H3C8, GGA1, RPL12P33, AC006539.2, FGD2, CDC42P6, NPM1P31,
H2BC13, MAG, RP11-365H23.1, SNURF, H2BC5, ARK2C, ZNF727, RP3-401D24.1, AC016712.2, RP11-831H9.11, CCDC144NL, RP11-392O18.2, FTCD, RP11-175B9.3, IDO2, LONP2, ICAM4, RPS10P14, ANKRD19P, KRT86, TXNDC11, ANXA2P2, LDHAP7, RP11-382J24.2, ZNF726,
RPS10-NUDT3, RPL13P2, CCDC92B, SLC25A33, RPL29P25, HSPA9P1, THAP12P8, RP11-501C14.9, UBBP4, ANKS4B, RP11-574M7.2, RP11-419M24.5, SYT12, RP11-697N18.2, SURF6, H2BC12, EEF1A1P33, RP11-293B20.2, RPS10P28, DPF1, RP11-641A6.5, BP-21201H5.1, DNAJC5B, KRT18P61, ERP29P1
